Organism: Homo sapiens
Source: miEAA, NPInter precursor

microRNAs (1):
- hsa-mir-320a

microRNA set: ATPAF2
